# dolichol metabolic process (GO:0019348)

Organism: Mus musculus
Source: miEAA, GO Annotations indirect mature

microRNAs (5):
mmu-miR-24-3p, mmu-miR-466i-3p, mmu-miR-494-3p, mmu-miR-741-3p, mmu-miR-504-5p
